spinal cord motor neuron cell fate specification
Sus scrofa, Gene Ontology annotations

The process in which a cell becomes capable of differentiating autonomously into a motor neuron in an environment that is neutral with respect to the developmental pathway.

Identifier: GO:0021520
Parent terms: is a neuron fate specification; part of spinal cord motor neuron differentiation
Aspect: biological process
Evidence codes: IBA biological aspect of ancestor; IEA electronic annotation

Genes annotated directly (1):
- MNX1 (motor neuron and pancreas homeobox 1): involved in, IEA; IBA
